SELECTIVE ESTROGEN RECEPTOR MODULATOR
Homo sapiens, Harmonizome dataset DGIdb Drug Targets 2026

Link: https://dgidb.org/results?searchType=drug&searchTerms=SELECTIVE ESTROGEN RECEPTOR MODULATOR
Set type: drug
Association: protein-drug associations by data aggregation and curation
Measurement: association by data aggregation

Genes (9):
- IL6 (interleukin 6)
- MMP2 (matrix metallopeptidase 2)
- MAPK3 (mitogen-activated protein kinase 3)
- PRL (prolactin)
- PIK3CB (phosphatidylinositol-4,5-bisphosphate 3-kinase catalytic subunit beta)
- PIK3CG (phosphatidylinositol-4,5-bisphosphate 3-kinase catalytic subunit gamma)
- PIK3CA (phosphatidylinositol-4,5-bisphosphate 3-kinase catalytic subunit alpha)
- TP53 (tumor protein p53)
- NFE2L2 (NFE2 like bZIP transcription factor 2)
